# Torrance type platyspondylic dysplasia

Organism: Xenopus tropicalis
Source: Alliance of Genome Resources disease annotations
Evidence codes: IEA electronic annotation

An osteochondrodysplasia characterized by decreased ossification of the skull base, disc-like platyspondyly, short thin ribs, hypoplastic pelvis with wide sacrosciatic notches and flat acetabular roof, and short tubular long bones with metaphyseal cupping that has material basis in heterozygous mutation in the COL2A1 gene on chromosome 12q13.11.

Associated genes (1):
- col2a1 (collagen, type II, alpha 1): implicated via orthology, IEA based on COL2A1 (Hsa)

Identifier: DOID:0111508
Synonyms: lethal short-limbed platyspondylic dwarfism, Torrance type; lethal skeletal dysplasia; Platyspondylic Chondrodysplasia, Torrance-Luton Type; platyspondylic dysplasia, Torrance-Luton type; Platyspondylic Lethal Skeletal Dysplasia, Torrance Type; Platyspondylic Skeletal Dysplasia, Torrance Type
Parent terms: is a thanatophoric dysplasia
